# threonine aldolase activity

Organism: Bos taurus
Source: Gene Ontology annotations
Aspect: molecular function
Evidence codes: IEA electronic annotation; ISS sequence or structural similarity

Catalysis of the reaction: L-threonine = glycine + acetaldehyde.

Genes annotated directly (2):
- THA1 (threonine aldolase 1): enables, IEA
- SHMT1 (serine hydroxymethyltransferase 1): enables, IEA; ISS

Identifier: GO:0004793
Synonyms: L-threonine aldolase activity
Parent terms: is a aldehyde-lyase activity
Child terms with annotated genes: L-allo-threonine aldolase activity (2)
